Organism: Mus musculus
Source: Gene Ontology annotations
Aspect: molecular function
Evidence codes: IBA biological aspect of ancestor; IDA direct assay

Genes annotated directly (1):
- Slc28a3 (solute carrier family 28 (sodium-coupled nucleoside transporter), member 3): enables, IDA PMID:11032837; IBA

GO term: purine-specific nucleoside:sodium symporter activity
Enables the transfer of a solute or solutes from one side of a membrane to the other according to the reaction: purine(out) + Na+(out) = nucleoside(in) + Na+(in).
Identifier: GO:0015390
Parent terms: is a solute:sodium symporter activity
